polysome
Homo sapiens, Harmonizome dataset COMPARTMENTS Text-mining Protein Localization Evidence Scores

A multiribosomal structure representing a linear array of ribosomes held together by messenger RNA. They represent the active complexes in cellular protein synthesis and are able to incorporate amino acids into polypeptides both in vivo and in vitro. (Gene Ontology, GO_0005844)

Set type: cellular component
Association: protein-cellular component associations from automated text-mining of biomedical literature
Measurement: association by text-mining

Genes (415):
RNASEH2A, EIF4E, EIF2S1, PABPC1, EIF4G1, EEF2, RPS6, MTOR, ELAVL1, EIF4EBP1, ALB, FMR1, FXR2, YBX1, TG, FTL, RNH1, FTH1, PNPT1, INS, ATP2C1, NGDN, EIF5A, TIA1, EIF2AK4,
EIF4B, CP, EEF1A1, MGAM, XRN1, KCNG1, CSN1S1, SLBP, ACTG1, ODC1, GCN1, HSPA4, RPL10A, FXR1, LARP4B, DDX25, CYP2B6, EIF4G3, CSH1, RPL3, STAU1, EIF3H, CSH2, LARP6, HNRNPD,
ELF2, DDX19B, MKNK1, RPL26, INO80E, RNASE1, DXO, TAT, HDLBP, SMCP, ALAS2, DDX6, RACK1, ACTB, EIF3G, GRSF1, RPS6KB1, ALAS1, ELAVL2, LSM12, AFP, HNRNPA2B1, HNRNPA1, RPL32, EIF4G2,
DIS3L2, TUBA1A, RPS17, RRP15, EPM2A, FMR1-AS1, DCP2, NXF1, RPS9, DOHH, RPL36A, HNRNPK, HBB, BRF1, PXDNL, PAIP2, GAPDH, MRPL13, SLC39A5, H2AC6, SERPINB6, WHR1, AKT1, PIWIL1, RPL5,
RPL13A, EIF2AK1, SNRNP200, EBPL, HBG2, CPEB1, KHDRBS1, HNRNPC, OAT, LARP4, PTBP1, DDX47, TDO2, RNASET2, EIF3E, SP6, MYC, HNRNPDL, OTC, ATXN2, EIF4ENIF1, RPL36AL, RPL10AP3, ILF3, EIF6,
PRM1, SDS, CAT, TSPO, ATF4, DHFR, SRSF11, DCP1A, TIAL1, LDHC, ENGASE, PAH, APOBEC1, SBDS, CACNB4, ESRP1, HOXA4, GSPT1, ZFP36L1, SDF4, AGO1, EIF5, RPS19, ELAVL4, PGK2,
CDV3, CCND1, RPN1, RPL26L1, HERC5, PENK, CSDE1, NUFIP2, ASTE1, LTV1, KHSRP, PCBP1, NAA30, TXLNA, IGHV1-2, RPL7A, EIF4H, TP53, GPR75, AGO2, RPL11, POMC, EIF4E3, RRP9, TDRD3,
EEF1A1P6, CDC123, FDX1, PCNP, CPS1, GLB1, G3BP1, SRSF3, GLUL, DZIP1, ACAA2, PKLR, SYCP2L, H4C8, H4C15, H4C14, H4C3, H4C2, H4C1, H4C6, H4C12, H4C5, H4C9, H4C11, H4C4,
H4C13, H4C16, TSC2, TAF7L, NFU1, DRG2, EIF2S2, SERPINA6, DHX33, ANXA2, HNRNPL, RRAGA, ACAA1, HSP90AA1, RPS25, EIF4EBP2, RPS2, RBM3, CLEC17A, ADGRE2, TNP1, GSPT2, TNF, EIF2AK3, DAD1,
DEAF1, DHPS, NME1-NME2, LYZ, PDCD4, ALPG, PHF2, WARS1, ALPL, ALPP, FOS, PKM, RPL23, RRM1, PRMT3, NUCLEOLIN, DAZL, DICER1, OGFOD1, NOP14, SPIC, ASNS, HIF1A, COL1A2, AMD1,
LARP1, CAPRIN1, PCID2, TFDP1, G6PD, DIS3L, NANOS2, RPS16, AGT, LRRC26, SYNCRIP, EIF4E2, NME2, ATF5, DCTD, EBNA1BP2, CALM1, ACP3, CRIP3, CTIF, RPL35A, TSFM, IGF2-AS, SCGB1A1, QKI,
IGF1, TYMS, ATP1B3, LATS1, IL1B, METAP1, IFNA1, PAPSS1, KRR1, TF, GPR139, PRKRA, BCL2A1, RPL21, PARP10, PARP15, CALM2, CALM3, DHX29, RPS3, BCAT1, ARL4D, UTP6, TFRC, HSPA8,
RPL22, RPS19BP1, CENPV, RPS14, NIP7, VHL, SRFBP1, ZNF692, ABCE1, DAZ2, CELF4, DAZ1, SRC, UBASH3B, UBA52, PDHA2, BZW1, NOVA1, REST, RPL28, PGK1, CNGB1, H2AC20, FUBP3, LYAR,
H2AC18, H2AC19, DECR1, OPRPN, NAA15, NMD3, EEF2K, RRP12, LDHAL6B, EIF2B5, PARP9, XPO1, VEGFA, RPS18P12, IGF2, EIF2A, SRP9P1, SRP9, NFKBID, FGF9, LALBA, PRL, DNAH8, RPS18, METAP2,
SAMD4A, SMARCD1, PTEN, RPS7, GOT2, RPS13, CYB5A, TMX3, ZFTRAF1, CPEB4, RNASEL, ACOT7, SOS1, SUOX, MIR107, FN1, DAZAP1, RPTOR, ZBP1, SAT1, CELF1, SLC38A2, APOB, PTH, CDSN,
RSL24D1, CKAP4, OPRM1, SERBP1, ENSA, CEP104, G3BP2, JUNB, PARP14, HSPBP1, IMPACT, CYP11A1, UFD1, CNBP, HNRNPH2, EIF3M, DENR, PPME1, SDHB, RPS5, CCNDBP1, GCG, RPS15, ESM1, MIR96,
ERI1, FAM3C, MYT1, H1-0, APOBEC3G, HELZ, SCN2A, GOT1, EXOSC5, CDK1, ALDOC, UPF3B, PDIA2, ERCC3, GPX4
